Dent disease 1
Xenopus laevis, Alliance of Genome Resources disease annotations

A Dent disease that is characterized by manifestations of complex proximal tubule dysfunction with low-molecular-weight proteinuria, hypercalciuria, nephrolithiasis, nephrocalcinosis, and progressive renal failure and that has material basis in mutation in the CLCN5 gene on chromosome Xp11. Extra-renal involvement is absent.

Identifier: DOID:0081453
Synonyms: DENT1; DENT DISEASE TYPE 1; Hypercalciuric Urolithiasis, X-Linked; Nephrolithiasis 2; Nephrolithiasis, hypercalciuria, x-linked; Nephrolithiasis, Hypercalciuric, X-Linked
Parent terms: is a Dent disease
Evidence codes: IEA electronic annotation

Associated genes (1):
- clcn5.L (chloride channel, voltage-sensitive 5 L homeolog): implicated via orthology, IEA based on CLCN5 (Hsa)
